# L-phosphoserine phosphatase activity

Organism: Macaca mulatta
Source: Gene Ontology annotations
Aspect: molecular function
Evidence codes: IBA biological aspect of ancestor; IEA electronic annotation

Catalysis of the reaction: O-phospho-L-serine + H2O = L-serine + phosphate, on a free amino acid.

Genes annotated directly (2):
- LOC715687 (phosphoserine phosphatase): enables, IBA; IEA
- PSPH (phosphoserine phosphatase): enables, IEA; IBA

Identifier: GO:0036424
Parent terms: is a phosphatase activity
